Relations of Homo sapiens EIF2AK3 in MSigDB transcription factor motif sets, through Pathway Commons

EIF2AK3 has its expression controlled by AR; FOXO4; HIF1A; MEIS1; NKX2-1; SP1; TCF3.